Structure: renal artery
Species: Mus musculus
Database: Alliance of Genome Resources curated wild-type expression
Identifier: EMAPA:28373
Parent terms: is a artery; part of urinary system; part of renal vasculature; part of renal arterial system; part of renal large blood vessel
Child terms with annotated genes: endothelium of renal artery (12); smooth muscle layer of renal artery (10)
Aspect: anatomical structure

Genes expressed here (27):
- Actc1 (actin, alpha, cardiac muscle 1): (TS28, RNA in situ)
- Akr1b7 (aldo-keto reductase family 1, member B7): (TS26, RNA in situ)
- Angpt2 (angiopoietin 2): (TS23, RNA in situ)
- Carmn (cardiac mesoderm enhancer-associated non-coding RNA): (TS28, knock-in reporter) PMID:34694145
- Cd34 (CD34 antigen): (TS21, RNA in situ)
- Cldn5 (claudin 5): (TS21, RNA in situ)
- Cpm (carboxypeptidase M): (TS21, RNA in situ)
- Csrp1 (cysteine and glycine-rich protein 1): (TS28, RNA in situ)
- Efnb2 (ephrin B2): (TS28, knock-in reporter) PMID:11729236
- Egfl7 (EGF-like domain 7): (TS27, RNA in situ) PMID:14592969
- Fbn1 (fibrillin 1): (TS21, RNA in situ)
- Heyl (hairy/enhancer-of-split related with YRPW motif-like): (TS23, RNA in situ)
- Kcnj8 (potassium inwardly-rectifying channel, subfamily J, member 8): (TS21, RNA in situ)
- Mgp (matrix Gla protein): (TS23, RNA in situ); (TS28, RNA in situ)
- Myh11 (myosin, heavy polypeptide 11, smooth muscle): (TS23, RNA in situ); (TS28, RNA in situ)
- Myl9 (myosin, light polypeptide 9, regulatory): (TS28, RNA in situ)
- Nkx3-1 (NK3 homeobox 1): (TS22, RNA in situ) PMID:9142502
- Nuak1 (NUAK family, SNF1-like kinase, 1): (TS28, RNA in situ)
- Postn (periostin, osteoblast specific factor): (TS23, immunohistochemistry) PMID:21855915
- Procr (protein C receptor, endothelial): (TS28, immunohistochemistry) PMID:12195698; (TS27, immunohistochemistry) PMID:12195698
- Synpo (synaptopodin): (TS21, RNA in situ)
- Tgfb1i1 (transforming growth factor beta 1 induced transcript 1): (TS23, RNA in situ)
- Thbd (thrombomodulin): (TS26, immunohistochemistry) PMID:28306049; (TS28, immunohistochemistry) PMID:28306049; 2 more
- Thsd4 (thrombospondin, type I, domain containing 4): (TS28, immunohistochemistry) PMID:19940141
- Tie1 (tyrosine kinase with immunoglobulin-like and EGF-like domains 1): (TS22, knock-in reporter) PMID:14517396
- Tpm2 (tropomyosin 2, beta): (TS28, RNA in situ)
- Wnk4 (WNK lysine deficient protein kinase 4): (TS26, RNA in situ)

Further genes annotated to more specific terms (11):
Zfp87, Ostf1, Depp1, Vim, Fblim1, Clu, Rassf9, Ptp4a3, Acta2, Tek, Itgav
